# H1R.appa

Organism: Caenorhabditis elegans
Source: Alliance of Genome Resources curated wild-type expression

Anterior daughter cell of H1R.app, fuses into postembryonic large hypodermal syncytium hyp7.

Genes expressed here (1):
- lon-3 (Cuticle collagen lon-3): (Nematoda Life Stage, in situ reporter) PMID:12019225

Identifier: WBbt:0004648
Parent terms: is a hyp7 precursor cell
